GO term: response to endoplasmic reticulum stress
Species: Macaca mulatta
Database: Gene Ontology annotations
Description: Any process that results in a change in state or activity of a cell (in terms of movement, secretion, enzyme production, gene expression, etc.) as a result of a stress acting at the endoplasmic reticulum. ER stress usually results from the accumulation of unfolded or misfolded proteins in the ER lumen.
Identifier: GO:0034976
Synonyms: cellular response to endoplasmic reticulum stress; ER stress response; response to ER stress
Parent terms: is a cellular response to stress
Child terms with annotated genes: ER overload response (5); endoplasmic reticulum unfolded protein response (48); regulation of translation in response to endoplasmic reticulum stress (8); ERAD pathway (87); endoplasmic reticulum stress-induced pre-emptive quality control (2); intrinsic apoptotic signaling pathway in response to endoplasmic reticulum stress (29)
Aspect: biological process
Evidence codes: IBA biological aspect of ancestor; IEA electronic annotation; ISS sequence or structural similarity

Genes annotated directly (3):
- BCL2L11 (BCL2 like 11): involved in, IEA; IBA
- CFTR (CF transmembrane conductance regulator): involved in, IEA; ISS
- THBS4 (thrombospondin 4): involved in, IEA; IBA

Genes annotated directly: involved in, IEA (56):
- ATF3 (activating transcription factor 3)
- ATF4 (activating transcription factor 4)
- ATF6 (activating transcription factor 6)
- ATF6B (activating transcription factor 6 beta)
- ATP2A1 (ATPase sarcoplasmic/endoplasmic reticulum Ca2+ transporting 1)
- BCAP31 (B cell receptor associated protein 31)
- CASP4 (caspase 4)
- CDK5RAP3 (CDK5 regulatory subunit associated protein 3)
- CEBPB (CCAAT enhancer binding protein beta)
- CREB3L2 (cAMP responsive element binding protein 3 like 2)
- CREB3L3 (cAMP responsive element binding protein 3 like 3)
- CXCL8 (C-X-C motif chemokine ligand 8)
- DDIT3 (DNA damage inducible transcript 3)
- DDRGK1 (DDRGK domain containing 1)
- DNAJB9 (DnaJ heat shock protein family (Hsp40) member B9)
- DNAJC10 (DnaJ heat shock protein family (Hsp40) member C10)
- DNAJC3 (DnaJ heat shock protein family (Hsp40) member C3)
- EIF2AK3 (eukaryotic translation initiation factor 2 alpha kinase 3)
- EIF2B5 (eukaryotic translation initiation factor 2B subunit epsilon)
- EIF2S1 (eukaryotic translation initiation factor 2 subunit alpha)
- ERN1 (endoplasmic reticulum to nucleus signaling 1)
- ERN2 (endoplasmic reticulum to nucleus signaling 2)
- ERO1A (endoplasmic reticulum oxidoreductase 1 alpha)
- ERP44 (endoplasmic reticulum protein 44)
- FICD (FIC domain protein adenylyltransferase)
- GORASP2 (golgi reassembly stacking protein 2)
- GSK3B (glycogen synthase kinase 3 beta)
- HYOU1 (hypoxia up-regulated 1)
- JUN (Jun proto-oncogene, AP-1 transcription factor subunit)
- MAP3K5 (mitogen-activated protein kinase kinase kinase 5)
- MARCKS (myristoylated alanine rich protein kinase C substrate)
- NCK1 (NCK adaptor protein 1)
- NCK2 (NCK adaptor protein 2)
- NFE2L2 (NFE2 like bZIP transcription factor 2)
- NIBAN1 (niban apoptosis regulator 1)
- NOD1 (nucleotide binding oligomerization domain containing 1)
- NRBF2 (nuclear receptor binding factor 2)
- OS9 (OS9 endoplasmic reticulum lectin)
- PIK3R1 (phosphoinositide-3-kinase regulatory subunit 1)
- PIK3R2 (phosphoinositide-3-kinase regulatory subunit 2)
- PRKN (parkin RBR E3 ubiquitin protein ligase)
- PTPN1 (protein tyrosine phosphatase non-receptor type 1)
- QRICH1 (glutamine rich 1)
- RASGRF1 (Ras protein specific guanine nucleotide releasing factor 1)
- RASGRF2 (Ras protein specific guanine nucleotide releasing factor 2)
- SEC16A (SEC16 homolog A, endoplasmic reticulum export factor)
- SGF29 (SAGA complex associated factor 29)
- TMBIM6 (transmembrane BAX inhibitor motif containing 6)
- TMEM33 (transmembrane protein 33)
- TMTC3 (transmembrane O-mannosyltransferase targeting cadherins 3)
- TMX1 (thioredoxin related transmembrane protein 1)
- TNFRSF10B (TNF receptor superfamily member 10b)
- TRIB3 (tribbles pseudokinase 3)
- UBQLN1 (ubiquilin 1)
- USP19 (ubiquitin specific peptidase 19)
- WFS1 (wolframin ER transmembrane glycoprotein)

Genes annotated directly: involved in, IBA (8):
PPP1R15B, UFC1, PDIA3, ERP27, PDIA4, PDIA2, TMEM258, PDIA6

Genes annotated directly: involved in, IBA; IEA (6):
- P4HB (prolyl 4-hydroxylase subunit beta)
- PPP1R15A (protein phosphatase 1 regulatory subunit 15A)
- RNF183 (ring finger protein 183)
- TMEM259 (transmembrane protein 259)
- UFL1 (UFM1 specific ligase 1)
- UFM1 (ubiquitin fold modifier 1)

Further genes annotated to more specific terms (117):
- PSMC6 (proteasome 26S subunit, ATPase 6)
- ATP2A3 (ATPase sarcoplasmic/endoplasmic reticulum Ca2+ transporting 3)
- SEL1L2 (SEL1L2 adaptor subunit of ERAD E3 ubiquitin ligase)
- FAF2 (Fas associated factor family member 2)
- UBXN10 (UBX domain protein 10)
- CANX (calnexin)
- FBXO17 (F-box protein 17)
- VCP (valosin containing protein)
- BAG6 (BAG cochaperone 6)
- GET4 (guided entry of tail-anchored proteins factor 4)
- FBXO6 (F-box protein 6)
- ERLIN1 (ER lipid raft associated 1)
- MAN1C1 (mannosidase alpha class 1C member 1)
- TSLIG1 (tRNA splicing ligase complex subunit 1)
- ATG10 (autophagy related 10)
- SESN2 (sestrin 2)
- SELENOK (selenoprotein K)
- TP53 (tumor protein p53)
- JKAMP (JNK1/MAPK8 associated membrane protein)
- MAN1A1 (mannosidase alpha class 1A member 1)
- UBE2J1 (ubiquitin conjugating enzyme E2 J1)
- MAN1B1 (mannosidase alpha class 1B member 1)
- DERL2 (derlin 2)
- SERP1 (stress associated endoplasmic reticulum protein 1)
- CHAC1 (ChaC glutathione specific gamma-glutamylcyclotransferase 1)
- APAF1 (apoptotic peptidase activating factor 1)
- A0A1D5Q6J4
- F7ALC4
- MARCHF6 (membrane associated ring-CH-type finger 6)
- SEC61B (SEC61 translocon subunit beta)
- F6TSW2
- EDEM2 (ER degradation enhancing alpha-mannosidase like protein 2)
- ITPR1 (inositol 1,4,5-trisphosphate receptor type 1)
- ERLEC1 (endoplasmic reticulum lectin 1)
- UBXN8 (UBX domain protein 8)
- TMBIM4 (transmembrane BAX inhibitor motif containing 4)
- CALR (calreticulin)
- RNF145 (ring finger protein 145)
- TRIM13 (tripartite motif containing 13)
- UBE4A (ubiquitination factor E4A)
- XBP1 (X-box binding protein 1)
- CLGN (calmegin)
- DNAJB12 (DnaJ heat shock protein family (Hsp40) member B12)
- RTCB (RNA 2',3'-cyclic phosphate and 5'-OH ligase)
- FOXRED2 (FAD dependent oxidoreductase domain containing 2)
- TMEM117 (transmembrane protein 117)
- CREB3 (cAMP responsive element binding protein 3)
- FBXO2 (F-box protein 2)
- STT3B (STT3 oligosaccharyltransferase complex catalytic subunit B)
- NPLOC4 (NPL4 homolog, ubiquitin recognition factor)
- RNF7 (ring finger protein 7)
- TMEM67 (transmembrane protein 67)
- AUP1 (AUP1 lipid droplet regulating VLDL assembly factor)
- MAN1A2 (mannosidase alpha class 1A member 2)
- CALR3 (calreticulin 3)
- BCAP29 (B cell receptor associated protein 29)
- CASP12 (caspase 12)
- ERLIN2 (ER lipid raft associated 2)
- DDX3X (DEAD-box helicase 3 X-linked)
- RNF139 (ring finger protein 139)
- UFD1 (ubiquitin recognition factor in ER associated degradation 1)
- BRSK2 (BR serine/threonine kinase 2)
- AMFR (autocrine motility factor receptor)
- FAF1 (Fas associated factor 1)
- YOD1 (YOD1 deubiquitinase)
- TMUB1 (transmembrane and ubiquitin like domain containing 1)
- LOC114675515
- PKM (pyruvate kinase M1/2)
- TMCO1 (transmembrane and coiled-coil domains 1)
- SIRT1 (sirtuin 1)
- DERL3 (derlin 3)
- HERPUD2 (HERPUD family member 2)
- RPAP2 (RNA polymerase II associated protein 2)
- ERO1B (endoplasmic reticulum oxidoreductase 1 beta)
- ECPAS (Ecm29 proteasome adaptor and scaffold)
- UBXN4 (UBX domain protein 4)
- NCCRP1 (NCCRP1, F-box associated domain containing)
- MANF (mesencephalic astrocyte derived neurotrophic factor)
- HSP90B1 (heat shock protein 90 beta family member 1)
- EIF4G1 (eukaryotic translation initiation factor 4 gamma 1)
- SEL1L (SEL1L adaptor subunit of ERAD E3 ubiquitin ligase)
- SYVN1 (synoviolin 1)
- FBXO44 (F-box protein 44)
- SERP2 (stress associated endoplasmic reticulum protein family member 2)
- RNF121 (ring finger protein 121)
- UBXN6 (UBX domain protein 6)
- DERL1 (derlin 1)
- TMEM129 (transmembrane protein 129, E3 ubiquitin ligase)
- BAK1 (BCL2 antagonist/killer 1)
- DAB2IP (DAB2 interacting protein)
- UBQLN2 (ubiquilin 2)
- UBE2G2 (ubiquitin conjugating enzyme E2 G2)
- UBE4B (ubiquitination factor E4B)
- RNF175 (ring finger protein 175)
- PLPBP (pyridoxal phosphate binding protein)
- RHBDD1 (rhomboid domain containing 1)
- UBE2J2 (ubiquitin conjugating enzyme E2 J2)
- AATF (apoptosis antagonizing transcription factor)
- TMTC4 (transmembrane O-mannosyltransferase targeting cadherins 4)
- BBC3 (BCL2 binding component 3)
- PARP16 (poly(ADP-ribose) polymerase family member 16)
- PARP8 (poly(ADP-ribose) polymerase family member 8)
- SGTA (small glutamine rich tetratricopeptide repeat co-chaperone alpha)
- HM13 (histocompatibility minor 13)
- EDEM3 (ER degradation enhancing alpha-mannosidase like protein 3)
- LIMK2 (LIM domain kinase 2)
- RNF185 (ring finger protein 185)
- TBL2 (transducin beta like 2)
- CCDC47 (coiled-coil domain containing 47)
- TMUB2 (transmembrane and ubiquitin like domain containing 2)
- RNF186 (ring finger protein 186)
- EDEM1 (ER degradation enhancing alpha-mannosidase like protein 1)
- HERPUD1 (homocysteine inducible ER protein with ubiquitin like domain 1)
- RHBDD2 (rhomboid domain containing 2)
- RNF5 (ring finger protein 5)
- RNF103 (ring finger protein 103)
- HSPA5 (heat shock protein family A (Hsp70) member 5)
